GO term: microtubule end
Species: Homo sapiens
Database: Gene Ontology annotations
Description: Any end of a microtubule. Microtubule ends differ in that the so-called microtubule plus-end is the one that preferentially grows by polymerization, with respect to the minus-end.
Identifier: GO:1990752
Parent terms: is a cellular anatomical structure; part of microtubule
Child terms with annotated genes: microtubule plus-end (27); microtubule minus-end (7); mitotic spindle astral microtubule end (3)
Aspect: cellular component
Evidence codes: IBA biological aspect of ancestor; IDA direct assay; IMP mutant phenotype

Genes annotated directly (3):
- CAMSAP2 (calmodulin regulated spectrin associated protein family member 2): located in, IDA
- KIF18B (kinesin family member 18B): located in, IDA
- NAV3 (neuron navigator 3): colocalizes with, IMP PMID:25678558; IBA

Further genes annotated to more specific terms (32):
- ABRAXAS2 (abraxas 2, BRISC complex subunit)
- MAPRE3 (microtubule associated protein RP/EB family member 3)
- CLIP1 (CAP-Gly domain containing linker protein 1)
- CLASP2 (cytoplasmic linker associated protein 2)
- CAMSAP1 (calmodulin regulated spectrin associated protein 1)
- ASPM (assembly factor for spindle microtubules)
- GAS2L2 (growth arrest specific 2 like 2)
- MAPRE1 (microtubule associated protein RP/EB family member 1)
- SVIL (supervillin)
- MISP (mitotic spindle positioning)
- CKAP5 (cytoskeleton associated protein 5)
- NCKAP5 (NCK associated protein 5)
- KNSTRN (kinetochore localized astrin (SPAG5) binding protein)
- CDK5RAP2 (CDK5 regulatory subunit associated protein 2)
- CAMSAP3 (calmodulin regulated spectrin associated protein family member 3)
- CLIP3 (CAP-Gly domain containing linker protein 3)
- KIF2C (kinesin family member 2C)
- CLIP4 (CAP-Gly domain containing linker protein family member 4)
- NUMA1 (nuclear mitotic apparatus protein 1)
- SLAIN1 (SLAIN family member 1)
- TBCB (tubulin folding cofactor B)
- TUBA1A (tubulin alpha 1a)
- NCKAP5L (NCK associated protein 5 like)
- DST (dystonin)
- CLASP1 (cytoplasmic linker associated protein 1)
- GAS2L1 (growth arrest specific 2 like 1)
- SPAG5 (sperm associated antigen 5)
- DCTN1 (dynactin subunit 1)
- CLIP2 (CAP-Gly domain containing linker protein 2)
- MAPRE2 (microtubule associated protein RP/EB family member 2)
- PDE4DIP (phosphodiesterase 4D interacting protein)
- SLAIN2 (SLAIN family member 2)
